# F13A1

Organism: Homo sapiens
Source: miEAA, NPInter mature

microRNAs (27):
- hsa-miR-105-3p
- hsa-miR-127-3p
- hsa-miR-1283
- hsa-miR-129-2-3p
- hsa-miR-132-3p
- hsa-miR-1911-3p
- hsa-miR-1914-3p
- hsa-miR-1915-3p
- hsa-miR-212-3p
- hsa-miR-221-3p
- hsa-miR-24-2-5p
- hsa-miR-3144-3p
- hsa-miR-3152-3p
- hsa-miR-3171
- hsa-miR-335-3p
- hsa-miR-380-3p
- hsa-miR-4267
- hsa-miR-431-3p
- hsa-miR-450a-5p
- hsa-miR-455-3p
- hsa-miR-493-3p
- hsa-miR-512-3p
- hsa-miR-513a-3p
- hsa-miR-516a-3p
- hsa-miR-516b-3p
- hsa-miR-610
- hsa-miR-873-5p
